positive regulation of protein localization to ciliary membrane
Xenopus tropicalis, Gene Ontology annotations

Any process that activates or increases the frequency, rate or extent of protein localization to ciliary membrane.

Identifier: GO:1903569
Synonyms: positive regulation of protein localisation in ciliary membrane; positive regulation of protein localisation to ciliary membrane; positive regulation of protein localization in ciliary membrane; up regulation of protein localisation in ciliary membrane; up regulation of protein localisation to ciliary membrane; up regulation of protein localization in ciliary membrane
Parent terms: is a positive regulation of protein localization to cilium; is a regulation of protein localization to ciliary membrane; is a positive regulation of protein localization to cell periphery; is a positive regulation of protein localization to membrane
Regulates: positively regulates protein localization to ciliary membrane
Aspect: biological process
Evidence codes: IBA biological aspect of ancestor

Genes annotated directly (1):
- pgm1 (phosphoglucomutase 1): involved in, IBA
